KLF5 (KLF transcription factor 5)
Homo sapiens, ChEA3 tissue library, other lower GI

Content: genes co-expressed with the factor in samples of this tissue

Co-expressed genes (300):
RAB11FIP1, EPCAM, SH3BGRL2, CDC50B, RBM47, LRATD1, GALNT3, CDS1, DSC2, MYO5B, F2RL1, ERBB3, ENTPD5, MTMR11, TMEM45B, GPR160, DSG2, ATP8B1, NET1, TSPAN8, XK, EPB41L4B, TDP2, CDH17, PAQR8,
PLEKHH1, SUCLG2, RAVER2, POF1B, SLC27A2, SCP2, TNFRSF11A, RNF128, CRYBG1, TJP2, STX3, ACBD5, GIPC2, CLINT1, AGR3, CMTM4, AKAP1, SOWAHB, FUCA1, GFI1, MYO1D, GOLIM4, HEPACAM2, PLEKHA6, KLF3,
OIT3, GALNT12, VIL1, RIOK3, CHP2, MAPK13, NDFIP2, PBLD, NPY6RP, NEDD4L, CHPT1, CLRN3, MTARC2, KLHDC2, SLC17A4, ANKS4B, ESRP1, PLEKHA7, HHLA2, NHSL1, SH3RF2, TSPAN13, TOX3, PLEKHS1, GCNT1,
LPAR5, PLA2G12B, SLC22A23, CEBPG, SLC35D1, KBTBD11, CGN, TMEM164, SEMA6D, INAVA, VAV3, A1CF, IGSF3, CORO2A, SLC15A1, TSPAN3, TRIM10, TPD52, TMPRSS2, CFTR, SOWAHA, SLC4A4, ISX, TOM1L1, GSTA1,
SDHD, TNIK, HNF4A, SNX4, DUSP16, SLC35D2, TGFA, FZD5, PANK1, TDRD7, MCU, MACIR, ABAT, CCDC68, TINAG, F11R, STRADB, MEP1A, TEP1, DSP, LNX2, ST14, GCH1, CXADR, B3GNT3,
SLC44A3, SLC36A1, PON2, NBR1, ABHD17C, ELOVL7, DEPDC7, GATA6, DDC, UGT8, HSD17B11, SLC26A3, BAIAP2L1, TMEM236, CDX2, FOXA1, USH1C, ATOH1, CD2AP, ACSS1, ABCD3, MYH14, CAST, MTMR4, CYP2C18,
PIK3CB, NR1I2, MYO6, KIAA1671, TLX2, PRKAB2, NR5A2, CARMIL1, LY75, ACE2, SEL1L3, PSEN1, ALDH3A2, PLXNA2, AFG3L2, C1orf116, SLC40A1, SLC39A5, ATP9A, CAB39, PRR15L, CASP3, MOGAT2, SLC46A3, TMCC3,
IDH3A, LIMA1, TRPC7, MYORG, LRRC31, CTNND1, CCL15, ATP1B3, KCTD3, IL22RA1, B3GALT5, HEPH, CCDC47, B3GNT5, GUCY2C, AMACR, PFKFB2, MYO1A, FABP1, SLC6A20, CDKN2B, GALC, EPB41L3, TRIM14, GBP3,
IYD, ABCB10, FARP2, LRRC66, MICAL2, GBA3, PPP1CC, ARHGAP27, TM9SF2, SCGN, TTC22, FRMD3, MAOA, TNNI1, OTC, CDHR5, ATP1B1, ABHD3, ATP1A1, ACVR1B, TSPAN12, PLEKHB2, MGAT4A, CHN2, GLCE,
CYP4V2, SMLR1, GSKIP, LGALS4, CLDN23, MAF, CNNM4, NAPEPLD, FA2H, FDX1, MNX1, NR3C2, NDRG1, GPA33, ADTRP, TM4SF20, HKDC1, GSDMB, DHRS11, ALDH18A1, RMND5A, PLEKHG6, ATP8A1, PIK3C2B, NIPAL1,
SOX9, GPD1L, VWA5A, ACOX1, RALGPS1, FMO4, NPTN, LIPH, MARVELD3, MYO7B, C2orf72, SEMA6A, PTGER4, PALS1, C1orf115, EPHX2, CD164, EML4, FOXA3, FOLH1, LGALS2, SLC30A10, PLS1, UNC5CL, MOB3B,
RAP1A, SLC5A1, HNF4G, UNC5D, CROT, GNG12, ME2, ANPEP, ARPIN, ATL2, NAT2, FMO5, ENPEP, LPIN2, PTK2B, B3GNT7, FCAMR, GALNT1, PTPRF, MT-ATP6, PPARA, TMEM171, BMP3, VPS35, DOP1B
